Neurons
Homo sapiens, miEAA, miRWalk Organs mature

microRNAs (29):
hsa-miR-130a-3p, hsa-miR-125a-5p, hsa-miR-185-5p, hsa-miR-10a-5p, hsa-miR-107, hsa-miR-21-5p, hsa-miR-30a-5p, hsa-miR-9-5p, hsa-miR-7-5p, hsa-miR-125b-5p, hsa-miR-145-5p, hsa-miR-106a-5p, hsa-miR-128-3p, hsa-miR-15a-5p, hsa-miR-17-5p, hsa-miR-101-3p, hsa-miR-20a-5p, hsa-miR-132-3p, hsa-miR-205-5p, hsa-miR-124-3p, hsa-let-7a-5p, hsa-miR-137-3p, hsa-miR-133b, hsa-let-7d-5p, hsa-miR-9-3p,
hsa-miR-509-3p, hsa-miR-106b-5p, hsa-miR-151a-3p, hsa-miR-214-3p
